Gene list: regulation of cell-cell adhesion (GO:0022407)
Species: Danio rerio
Database: FishEnrichr library GO Biological Process GeneRIF Predicted zscore
Set type: genes predicted for the term from their co-expression with genes already linked to it

Genes (97):
- pax6b (paired box 6b)
- gli1 (GLI family zinc finger 1)
- fezf2 (FEZ family zinc finger 2)
- plxnb2a.1 (plexin b2a, tandem duplicate 1)
- fgfr2 (fibroblast growth factor receptor 2)
- ndrg4 (NDRG family member 4)
- gatd3l (glutamine amidotransferase class 1 domain containing 3, like)
- sptan1 (spectrin alpha, non-erythrocytic 1)
- jam3b (junctional adhesion molecule 3b)
- myo18aa (myosin XVIIIAa)
- ndrg1b (N-myc downstream regulated 1b)
- vangl2 (VANGL planar cell polarity protein 2)
- fras1 (Fraser extracellular matrix complex subunit 1)
- robo2 (roundabout, axon guidance receptor, homolog 2 (Drosophila))
- crb1 (crumbs cell polarity complex component 1)
- rbp3 (retinol binding protein 3)
- myh10 (myosin, heavy chain 10, non-muscle)
- ninl (ninein-like)
- frem1b (Fras1 related extracellular matrix 1b)
- macf1a (microtubule actin crosslinking factor 1a)
- thrb (thyroid hormone receptor beta)
- col4a5 (collagen type IV alpha 5 chain)
- rarab (retinoic acid receptor, alpha b)
- hcfc1a (host cell factor C1a)
- col18a1a (collagen type XVIII alpha 1 chain a)
- itgb8 (integrin subunit beta 8)
- rhol (rhodopsin, like)
- prnpa (prion protein a (Kanno blood group))
- smyhc1 (slow myosin heavy chain 1)
- sox5 (SRY-box transcription factor 5)
- rho (rhodopsin)
- pde6c (phosphodiesterase 6C, cGMP-specific, cone, alpha prime)
- ambra1b (autophagy and beclin 1 regulator 1b)
- gas2l3 (growth arrest specific 2 like 3)
- chd7 (chromodomain helicase DNA binding protein 7)
- fbn3 (fibrillin 3)
- gli2b (GLI family zinc finger 2b)
- cad (carbamoyl-phosphate synthetase 2, aspartate transcarbamylase, and dihydroorotase)
- col4a6 (collagen, type IV, alpha 6)
- vax2 (ventral anterior homeobox 2)
- lhx4 (LIM homeobox 4)
- scrib (scribble planar cell polarity protein)
- elovl4b (ELOVL fatty acid elongase 4b)
- mstnb (myostatin b)
- cdh2 (cadherin 2, type 1, N-cadherin (neuronal))
- ncor2 (nuclear receptor corepressor 2)
- greb1 (growth regulating estrogen receptor binding 1)
- nrl (neural retina leucine zipper)
- prpf8 (pre-mRNA processing factor 8)
- unc119a1 (unc-119 lipid binding chaperone a1)
- lrp2a (low density lipoprotein receptor-related protein 2a)
- slc6a9 (solute carrier family 6 member 9)
- vclb (vinculin b)
- kat6a (lysine acetyltransferase 6A)
- cacna1da (calcium voltage-gated channel subunit alpha1 Da)
- bptf (bromodomain PHD finger transcription factor)
- lama1 (laminin subunit alpha 1)
- six3b (SIX homeobox 3b)
- opn1lw1 (opsin 1 (cone pigments), long-wave-sensitive, 1)
- zbtb16a (zinc finger and BTB domain containing 16a)
- nos1 (nitric oxide synthase 1 (neuronal))
- pals1a (protein associated with LIN7 1, MAGUK p55 family member a)
- chrna6 (cholinergic receptor, nicotinic, alpha 6)
- ncor1 (nuclear receptor corepressor 1)
- kmt2a (lysine methyltransferase 2A)
- slc17a7a (solute carrier family 17 member 7a)
- hs3st3l (heparan sulfate (glucosamine) 3-O-sulfotransferase 3-like)
- igf1ra (insulin like growth factor 1a receptor)
- vsx2 (visual system homeobox 2)
- stra6 (signaling receptor and transporter of retinol STRA6)
- chd8 (chromodomain helicase DNA binding protein 8)
- zeb1b (zinc finger E-box binding homeobox 1b)
- crb2a (crumbs cell polarity complex component 2a)
- epas1b (endothelial PAS domain protein 1b)
- akt2 (AKT serine/threonine kinase 2)
- tp53bp2b (tumor protein p53 binding protein, 2b)
- notch3 (notch receptor 3)
- hmcn2 (hemicentin 2)
- epha4a (eph receptor A4a)
- cntn1b (contactin 1b)
- frem3 (Fras1 related extracellular matrix 3)
- dag1 (dystroglycan 1)
- fgfr1a (fibroblast growth factor receptor 1a)
- mef2d (myocyte enhancer factor 2d)
- igf2bp1 (insulin like growth factor 2 mRNA binding protein 1)
- six7 (SIX homeobox 7)
- gsk3ba (glycogen synthase kinase 3 beta, genome duplicate a)
- top2b (DNA topoisomerase II beta)
- fscn2b (fascin actin-bundling protein 2, retinal b)
- cep290 (centrosomal protein 290)
- myo18ab (myosin XVIIIA b)
- gja10b (gap junction protein alpha 10 b)
- sox9a (SRY-box transcription factor 9a)
- opn4.1 (opsin 4.1)
- ep300b (EP300 lysine acetyltransferase b)
- camk2g1 (calcium/calmodulin dependent protein kinase II gamma 1)
- inab (internexin neuronal intermediate filament protein, alpha b)
